Organism: Homo sapiens
Source: ChEA3 tissue library, urinary
Content: genes co-expressed with the factor in samples of this tissue

Co-expressed genes (300):
ZNF174, ZNF57, NDUFV2P1, RP11-27I1.4, MRPS31P4, RIOX1, GPN1, RPL23AP1, CCL27, RP11-100G15.10, MISFA, TSTD3P, RP11-23J9.6, PARG, WASHC2FP, ULK4P3, SPTLC1P1, RP11-77K12.5, AC018804.6, GLUD1P3, RP11-15H20.8, ZNF23, RP11-885B4.2, LA16C-306E5.2, MIPEPP3,
RP1-302G2.5, ADAM21, AP002884.2, SUGT1P1, ULK4P2, ZNF705EP, RP11-508N22.9, DEFB109D, RP3-461F17.3, RP11-403F21.4, SMURF2P1, GAPDHS, RP11-343C2.9, TEX12, RP4-614O4.11, TSSK2, EEF2KMT, CCDC192, RP11-1223D19.2, BMS1P21, SLC30A5, AC213203.1, PTCHD3P1, ZCCHC18, XXBAC-BPG181B23.6,
CTD-2313N18.7, FAM187B2P, RP11-453E17.3, TRGV1, AC243587.1, HMGN2P5, ALG10, AC055876.1, RP11-505K9.4, AC016582.2, RP1-152L7.5, OR7E12P, KLRA1P, BEND3P3, FAM86HP, UCHL3, PFN1P3, XX-FW81066F1.2, RP11-96L14.7, TRGV3, RP11-193F5.4, AP003419.11, RP5-937E21.8, PFN1P6, RP11-266K4.1,
TIRAP, FSIP1, TEX21P, MRPL35P3, H3P4, CTD-2285G11.1, ALX3, PGBD4P3, RP11-55J15.2, RP11-403I13.9, RPL23AP53, PHF24, RP11-369J21.13, ANTXRLP1, ZNF550, ULK4P1, AC023908.1, LGALS9DP, GS1-259H13.13, FADD, RP11-73B2.6, RPL13AP7, SIGLEC22P, RP11-407P15.1, CH17-13I23.3,
CTXN2, BMS1P7, RP11-50E11.2, PFN1P4, LL22NC03-80A10.6, PPP1R2P1, RPS4XP16, ZNF137P, AC093724.2, YTHDF3, RP11-382B18.5, ANKRD18CP, BTNL10P, AC090958.5, FAM86FP, RP11-402G3.5, RFPL1, RP11-402G3.3, AGAP10P, TDH, RP11-113D6.10, OR52V1P, MICE, RP11-236F9.2, ZNF705A,
PALB2, IDSP1, CSNK1G1, NUDT7, TBC1D26, BMS1P4, SERGEF, REP15, OR2A1, RP11-295P9.13, RP11-474N8.9, RPL23AP64, RP11-403P17.5, GLUD1P2, RP11-586K12.13, RP11-157L3.6, EEF1DP2, TRGV2, PKD1L3, RP11-104G3.2, RPSAP41, RP11-119D9.4, STRIP1, RP13-33H18.1, OR52H2P,
SRP54-AS1, RP11-23J9.7, FAM238A, SNUPN, IFNWP19, SYNJ2BP-COX16, CTD-2116N17.1, C16orf46, RP11-213G2.1, ZBTB32, RAB40AL, RP11-58C22.1, RP11-322E11.6, ANKRD18EP, PDXDC1, FAM91A1, RP11-697N18.3, BMS1, CYP2G1P, RP11-84A14.6, HCG27, PFN1P8, PARP4P3, RP11-727A23.1, PPP1R2,
RNASE3, RP11-763B22.3, PGA5, AC010547.9, AC130709.1, LMO7DN, HMGN2P28, ENPP7P1, RP11-903H12.5, RPS3AP34, RP11-605P22.1, RP11-301M17.1, OR6E1P, ADAM20P1, RP11-262H14.11, RPL23AP51, HCG22, SLC25A1P5, MBL1P, TAS2R12P, FAM86B2, OR5AH1P, RP11-10K17.3, ZNF512, ST7,
RP11-303G3.6, ZFP90, VMA12, RP11-795F19.5, RP11-119F19.4, KRTAP5-2, MRPL36, AC131097.4, TMED7-TICAM2, RP3-511B24.5, RP11-723O4.3, ESRRAP2, AC027682.1, CTC-295J13.3, NPPA, LRRC37A6P, AC007272.3, HNRNPA1P62, CR848007.2, GLUD1P6, RP11-81A22.5, MDP1, RP11-506K19.1, CYP4F25P, OVCA2,
TPTE2P3, CCDC196, PRSS51, TRIM26BP, GOLGA8M, RP11-274B21.13, ZNF322, DEFB109B, RP11-123K3.4, UBXN8, AC005779.2, RAB40A, C1QTNF9B, NRN1L, KCNK4, CCDC150P1, AC004381.8, AC092835.2, ZKSCAN2, SCAMP1, E2F4, PIK3R6, VPS11, MMP25, RP3-465N24.5,
WASHC2EP, HMGN2P27, ZBTB45P1, ANKRD62P1, NKAPP1, BLID, RP11-214K3.25, RP1-172H20.4, RP11-727A23.8, HNRNPA1P7, OR2C3, RP5-875O13.6, CASP8AP2, C14orf180, RPS10P2, C3orf80, RP11-475I24.9, RP11-134G8.6, ATE1OSP, CDIPTOSP, SPDYE18, RP13-210D15.4, NINJ2, OR3A3, BRD3OS,
RP11-146B14.1, TCL1B, PSPC1P1, FAM90A2P, ZNRF2P2, RP11-12A20.11, MBLAC1, LRRC37A17P, GPR79P, OR5BK1P, AGAP13P, ZNF267, KCTD14, RP11-404P21.9, SAA2-SAA4, HSFY2, OR51K1P, CTD-2666L21.1, FUT4, ABCB4, GJA9, RPS21P4, CATSPERZ, LINC00674, RNASE4

Transcription factor: ZSCAN32 (zinc finger and SCAN domain containing 32)
